microRNA set: mir-642
Species: Homo sapiens
Database: miEAA, miRBase Family precursor

microRNAs (2):
hsa-mir-642b, hsa-mir-642a
